Organism: Caenorhabditis elegans
Source: WormBase anatomy annotations

Genes expressed here: enriched, WBPaper00061651 (242):
abts-3, acc-2, acr-12, aex-6, ags-3, akap-1, asd-2, atic-1, B0207.10, B0457.6, C04E12.4, C05C12.6, C16D9.9, C30E1.9, C46F11.6, C53C7.5, C54D10.5, C54G7.1, cab-1, cah-3, cal-4, camt-1, casy-1, ceh-16, ceh-62,
cgef-1, cmd-1, daf-14, DH11.5, dkf-2, dmd-6, dmd-7, dmsr-1, dop-5, dpsm-1, eat-4, egl-13, egl-21, egl-3, exp-2, F07H5.3, F10E7.9, F21D12.3, F27C1.2, F39H12.3, F40A3.6, F46A8.13, F48C5.2, F53A10.2, F53A2.1,
F58H1.7, F58H10.1, F59B8.1, F59F5.5, fau-1, fbxa-24, fbxl-1, feh-1, fkb-2, flp-16, flp-18, flp-24, ftt-2, glb-10, glb-27, got-1.2, gpc-2, H04M03.12, hif-1, hil-2, hil-3, his-24, hmg-11, hsp-16.11, ilcr-1,
inx-1, jun-1, K02F2.5, K07D4.4, K10C9.1, kin-1, klp-4, lec-4, lep-5, lim-6, linc-7, lntl-1, lon-2, M01H9.3, mbk-2, mdt-26, mkk-4, msa-1, mstr-1, mtm-6, nfki-1, nlp-11, nlp-15, nlp-21, nlp-41,
nlp-50, nlp-53, nlp-55, nlp-8, npr-14, nra-1, nrsn-1, nssp-16, nssp-23, nssp-33, nssp-58, nssp-64, nssp-70, nssp-78, nssp-79, nssp-87, odr-2, oig-1, pccb-1, pck-1, pde-1, pdfr-1, pdl-1, pgal-1, pghm-1,
pkc-2, pmr-1, prhg-1, R01H2.7, R05G6.10, R13H7.2, rab-14, rack-1, rbm-3.2, ric-4, rpl-10a, rpl-10L, rpl-11.2, rpl-12, rpl-13, rpl-13A, rpl-14, rpl-15, rpl-17, rpl-18, rpl-18A, rpl-21, rpl-22, rpl-23, rpl-24,
rpl-26, rpl-27A, rpl-28, rpl-29, rpl-3, rpl-30, rpl-31, rpl-32, rpl-34, rpl-35, rpl-35A, rpl-36, rpl-36A, rpl-37.2, rpl-37A, rpl-38, rpl-39, rpl-4, rpl-41.2, rpl-5, rpl-6, rpl-7, rpl-8, rpl-9, rplp-1,
rplp-2.1, rplp-2.2, rps-10, rps-11, rps-12, rps-13, rps-14, rps-15, rps-15A, rps-17, rps-18, rps-19, rps-2, rps-20, rps-21, rps-23, rps-24, rps-25, rps-26, rps-27, rps-27A, rps-28, rps-29, rps-3, rps-3A,
rps-4, rps-5, rps-6, rps-7, rps-8, rps-9, rpsa-1, saeg-1, sbt-1, sem-4, sphr-1, sre-14, sto-4, sto-5, T06F4.1, T19C3.3, T28D9.1, tag-196, thoc-2, tos-1, tpan-1, tyra-2, ubc-3, ubq-2, unc-1,
unc-104, unc-108, vab-8, VM106R.1, Y105C5A.1271, Y34B4A.4, Y37F4.1, Y41C4A.17, Y41E3.7, Y44A6C.1, Y45G5AM.6, Y51H7C.3, Y52B11A.4, Y53F4B.45, Y54G2A.26, ZK1320.13, ZK380.6

Further genes annotated to more specific terms (166):
glb-33, ZC581.9, twk-40, F42C5.4, zmp-5, nsy-7, ceh-44, ift-81, ceh-20, glr-1, sre-4, acr-5, ceh-38, srv-24, srt-53, hot-3, sra-11, anp-1, dmsr-3, ceh-30, idpp-8, C17B7.2, unc-58, F31B12.3, hlh-10,
dop-2, qui-1, col-99, sdpn-1, mod-1, unc-62, ceh-39, K03H6.5, dmsr-5, ceh-82, bug-1, daf-38, B0198.3, C04A2.15, Y95B8A.4, glct-6, gtr-1, F20A1.2, C18H2.4, twk-3, C23G10.5, lgc-10, M03F8.6, lin-41, K02E10.7,
fmi-1, mec-5, C15C8.4, ptrg-1, C05D12.2, C39D10.11, lgc-30, npr-43, glr-2, F59A7.14, zag-1, ocr-2, frpr-18, clh-2, egl-36, snt-2, ceh-58, npr-32, nep-26, H03G16.6, zfh-2, rab-6.1, ncs-6, ins-25, gcy-5,
acr-2, flp-1, R07A4.2, wrk-1, B0207.2, hpo-30, npr-15, C50H11.13, C04C3.6, Y105C5B.3, F46A8.9, F46A8.11, ace-2, srd-51, stg-2, lgc-55, T26H10.4, pag-3, ZK1073.2, top-1, npr-12, glc-2, ckr-2, tkr-1, dmsr-8,
amt-3, exc-5, K06H7.1, F38B6.6, ilys-4, lgc-49, ceh-100, zig-8, ctbp-1, plr-1, efn-2, npr-42, zip-5, npr-21, txt-14, sgn-1, clc-3, nssp-50, C09E7.10, Y77E11A.16, F46A8.1, acr-17, B0563.6, kvs-1, osm-9,
F18A11.5, scd-1, npr-27, che-7, gst-15, lin-12, R08D7.7, Y62H9A.13, kin-26, F35H12.6, avr-14, egl-43, F25F8.1, ser-2, F41E7.6, ZC487.1, EGAP4.1, Y48C3A.5, F09B9.5, ceh-21, ist-1, npr-1, ceh-74, ckr-1, ceh-88,
unc-77, AH9.4, syg-1, sprr-1, ceh-41, nhr-83, tba-9, mbr-1, lgc-53, let-653, K03A1.4, ceh-89, unc-129, T25B6.4, npa-1, ceh-48

Structure: RIG
Neuron class of two interneurons with cell bodies situated in the retro-vesicular ganglion.
Identifier: WBbt:0006836
Parent terms: is a interneuron; is a nerve ring neuron
Child terms with annotated genes: RIGR (53); RIGL (240)
